# cell size: decreased (part 1 of 2)

Organism: Saccharomyces cerevisiae S288C
Source: Saccharomyces Genome Database phenotype annotations

The size of the cell.

Genes whose perturbation gives this phenotype (280):
- RPL15A: null, heterozygous diploid, systematic mutation set, mutant is among the smallest 5% of heterozygous diploid deletion strains PMID:12089449
- RPS16B: null, systematic mutation set, mutant is among the smallest 5% of haploid deletion strains PMID:12089449
- ISM1: null, systematic mutation set, mutant is among the smallest 5% of haploid deletion strains PMID:12089449
- YGR160W: null, systematic mutation set, mutant is among the smallest 5% of haploid deletion strains PMID:12089449
- CCM1 (Ccm1p): null, systematic mutation set, mutant is among the smallest 5% of haploid deletion strains PMID:12089449
- RDI1: null, systematic mutation set, mutant is among the smallest 5% of haploid deletion strains PMID:12089449
- RPS15: null, heterozygous diploid, systematic mutation set, mutant is among the smallest 5% of heterozygous diploid deletion strains PMID:12089449
- MRP7: null, systematic mutation set, mutant is among the smallest 5% of haploid deletion strains PMID:12089449
- WHI3: null, classical genetics, YEP glycerol PMID:11290704; reduction of function, classical genetics PMID:11290704; unspecified, classical genetics PMID:11290704; 5 more
- RPL8B: null, systematic mutation set, mutant is among the smallest 5% of haploid deletion strains PMID:12089449
- MRT4: null, systematic mutation set, mutant is among the smallest 5% of haploid deletion strains PMID:12089449
- MRPL3 (mitochondrial 54S ribosomal protein mL44 MRPL3): null, systematic mutation set, mutant is among the smallest 5% of haploid deletion strains PMID:12089449
- END3: null, homozygous diploid, large-scale survey, small cell size; moderate defect PMID:11452010
- BOL2: null, systematic mutation set, mutant is among the smallest 5% of haploid deletion strains PMID:12089449
- MNN9: null, systematic mutation set, mutant is among the smallest 5% of haploid deletion strains PMID:12089449; null, classical genetics, maximum volume of cells near the end of their replicative lifespan is decreased to about 50% that of PMID:29189912
- PET111: null, systematic mutation set, mutant is among the smallest 5% of haploid deletion strains PMID:12089449
- RPL42A: overexpression, classical genetics PMID:23234503; null, homozygous diploid, systematic mutation set PMID:23234503
- RRG9: null, systematic mutation set, mutant is among the smallest 5% of haploid deletion strains PMID:12089449
- YML122C: null, systematic mutation set, mutant is among the smallest 5% of haploid deletion strains PMID:12089449
- AIM26: null, homozygous diploid, systematic mutation set, saturated glucose culture PMID:12477387
- COX10: null, systematic mutation set, mutant is among the smallest 5% of haploid deletion strains PMID:12089449
- YOR200W: null, systematic mutation set, mutant is among the smallest 5% of haploid deletion strains PMID:12089449
- YOR309C: null, systematic mutation set, mutant is among the smallest 5% of haploid deletion strains PMID:12089449
- CDC28: unspecified, classical genetics, reduction in daughter cell volume PMID:24374311; unspecified, classical genetics, reduction in daughter cell volume, dependent on the presence of Cln3p and additive with the whi3 del PMID:24374311
- MRPL13 (mitochondrial 54S ribosomal protein mL50 MRPL13): null, systematic mutation set, mutant is among the smallest 5% of haploid deletion strains PMID:12089449
- ROM2: null, homozygous diploid, systematic mutation set PMID:23234503
- RPS29B: null, systematic mutation set, mutant is among the smallest 5% of haploid deletion strains PMID:12089449
- CLB4: null, classical genetics, glucose-rich, significantly reduction in the size of null cells relative to wt in nutrient-rich conditions PMID:31853970; null, classical genetics, glucose-starvation, significantly smaller in null cells relative to wt after 20 hr of glucose starvation PMID:31853970
- YGR111W: null, systematic mutation set, mutant is among the smallest 5% of haploid deletion strains PMID:12089449
- RPL18A (60S ribosomal protein eL18 RPL18A): null, heterozygous diploid, systematic mutation set, mutant is among the smallest 5% of heterozygous diploid deletion strains PMID:12089449
- RPS18B: null, homozygous diploid, large-scale survey, small cell size; moderate defect PMID:11452010; null, classical genetics PMID:17174052
- KAP122: null, systematic mutation set, mutant is among the smallest 5% of haploid deletion strains PMID:12089449
- MAP1: null, systematic mutation set, mutant is among the smallest 5% of haploid deletion strains PMID:12089449
- MRPS5: null, systematic mutation set, mutant is among the smallest 5% of haploid deletion strains PMID:12089449
- SLM6: null, systematic mutation set, mutant is among the smallest 5% of haploid deletion strains PMID:12089449
- BUD25: null, systematic mutation set, mutant is among the smallest 5% of haploid deletion strains PMID:12089449
- MEC3: null, systematic mutation set, mutant is among the smallest 5% of haploid deletion strains PMID:12089449
- RPL30: null, heterozygous diploid, systematic mutation set, mutant is among the smallest 5% of heterozygous diploid deletion strains PMID:12089449
- RPL16B (60S ribosomal protein uL13 RPL16B): overexpression, classical genetics PMID:23234503; null, heterozygous diploid, systematic mutation set, haploinsufficient small cell size mutant PMID:23234503
- SWE1 (tyrosine protein kinase SWE1): null, systematic mutation set, mutant is among the smallest 5% of haploid deletion strains PMID:12089449; null, classical genetics, based on measure of cell volume PMID:12593792
- MRX14 (mitochondrial 54S ribosomal protein bL34m MRX14): null, systematic mutation set, mutant is among the smallest 5% of haploid deletion strains PMID:12089449
- HAP4: null, systematic mutation set, mutant is among the smallest 5% of haploid deletion strains PMID:12089449; null, homozygous diploid, systematic mutation set, saturated glucose culture, dose-dependent PMID:12477387
- MRP20: null, systematic mutation set, mutant is among the smallest 5% of haploid deletion strains PMID:12089449
- RMD9 (Rmd9p): null, systematic mutation set, mutant is among the smallest 5% of haploid deletion strains PMID:12089449
- CDC24: null, heterozygous diploid, systematic mutation set, mutant is among the smallest 5% of heterozygous diploid deletion strains PMID:12089449
- SAC1: null, homozygous diploid, systematic mutation set, saturated glucose culture PMID:12477387
- SYO1: null, systematic mutation set, mutant is among the smallest 5% of haploid deletion strains PMID:12089449
- CTR9: overexpression, classical genetics PMID:23234503
- RPL35B: null, systematic mutation set, mutant is among the smallest 5% of haploid deletion strains PMID:12089449
- RPA49: null, systematic mutation set, mutant is among the smallest 5% of haploid deletion strains PMID:12089449
- UFO1: null, systematic mutation set, mutant is among the smallest 5% of haploid deletion strains PMID:12089449
- MSM1: null, systematic mutation set, mutant is among the smallest 5% of haploid deletion strains PMID:12089449
- GPR1: null, classical genetics, glucose medium PMID:15520229
- ATP14: null, homozygous diploid, large-scale survey, small cell size; weak defect PMID:11452010; null, systematic mutation set, mutant is among the smallest 5% of haploid deletion strains PMID:12089449
- PIH1: null, systematic mutation set, mutant is among the smallest 5% of haploid deletion strains PMID:12089449
- SWA2: null, homozygous diploid, large-scale survey, small cell size; weak defect PMID:11452010
- RPL20A (60S ribosomal protein eL20 RPL20A): null, systematic mutation set, mutant is among the smallest 5% of haploid deletion strains PMID:12089449
- SUR2 (sphingosine hydroxylase): null, classical genetics, reduced cell size during logarithmic growth; small cell size is rescued in a sit4-Δ background PMID:39719180
- SAM37: null, systematic mutation set, mutant is among the smallest 5% of haploid deletion strains PMID:12089449
- RIM1: null, systematic mutation set, mutant is among the smallest 5% of haploid deletion strains PMID:12089449
- RSM7: null, systematic mutation set, mutant is among the smallest 5% of haploid deletion strains PMID:12089449
- GTF1: null, systematic mutation set, mutant is among the smallest 5% of haploid deletion strains PMID:12089449
- MRF1: null, systematic mutation set, mutant is among the smallest 5% of haploid deletion strains PMID:12089449
- RPS6A: null, classical genetics PMID:17174052
- NRS1: overexpression, classical genetics, pronounced small cell size relative to wt upon overexpression PMID:35239649
- YPR099C (uncharacterized protein): null, systematic mutation set, mutant is among the smallest 5% of haploid deletion strains PMID:12089449
- WHI2: unspecified, classical genetics, stationary phase, mutant is one-half the size of wt cells in stationary phase PMID:7001255; null, homozygous diploid, systematic mutation set, saturated glucose culture, dose-dependent PMID:12477387
- PEP3: null, systematic mutation set, mutant is among the smallest 5% of haploid deletion strains PMID:12089449
- HAP2: null, homozygous diploid, systematic mutation set, saturated glucose culture PMID:12477387
- MRPL10: null, systematic mutation set, mutant is among the smallest 5% of haploid deletion strains PMID:12089449
- KEL1 (Kel1p): null, systematic mutation set, mutant is among the smallest 5% of haploid deletion strains PMID:12089449
- YPS7: null, homozygous diploid, large-scale survey, small cell size; moderate defect PMID:11452010
- RPL21B: null, systematic mutation set, mutant is among the smallest 5% of haploid deletion strains PMID:12089449
- YBR190W: null, heterozygous diploid, systematic mutation set, mutant is among the smallest 5% of heterozygous diploid deletion strains PMID:12089449
- DBP3: null, systematic mutation set, mutant is among the smallest 5% of haploid deletion strains PMID:12089449
- PPT2: null, systematic mutation set, mutant is among the smallest 5% of haploid deletion strains PMID:12089449
- BUD21 (Bud21p): null, systematic mutation set, mutant is among the smallest 5% of haploid deletion strains PMID:12089449
- COX7: null, systematic mutation set, mutant is among the smallest 5% of haploid deletion strains PMID:12089449
- MRPL6: null, systematic mutation set, mutant is among the smallest 5% of haploid deletion strains PMID:12089449
- HTB1: null, heterozygous diploid, systematic mutation set, saturated glucose culture, dose-dependent PMID:12477387
- BUD22: null, homozygous diploid, large-scale survey, small cell size; weak defect PMID:11452010
- RVB2: null, heterozygous diploid, systematic mutation set, mutant is among the smallest 5% of heterozygous diploid deletion strains PMID:12089449
- MEF1: null, systematic mutation set, mutant is among the smallest 5% of haploid deletion strains PMID:12089449
- GPA2: null, systematic mutation set, mutant is among the smallest 5% of haploid deletion strains PMID:12089449; null, classical genetics, glucose medium PMID:15520229
- CBP1: null, systematic mutation set, mutant is among the smallest 5% of haploid deletion strains PMID:12089449
- YDL057W: null, systematic mutation set, mutant is among the smallest 5% of haploid deletion strains PMID:12089449
- RPL7A: null, systematic mutation set, mutant is among the smallest 5% of haploid deletion strains PMID:12089449
- IFM1: null, systematic mutation set, mutant is among the smallest 5% of haploid deletion strains PMID:12089449
- YPL080C: null, systematic mutation set, mutant is among the smallest 5% of haploid deletion strains PMID:12089449
- AIM10: null, systematic mutation set, mutant is among the smallest 5% of haploid deletion strains PMID:12089449
- PIF1: null, systematic mutation set, mutant is among the smallest 5% of haploid deletion strains PMID:12089449
- SSZ1: null, systematic mutation set, mutant is among the smallest 5% of haploid deletion strains PMID:12089449
- MRPL49: overexpression, classical genetics PMID:23234503; null, homozygous diploid, systematic mutation set PMID:23234503
- NOP58: null, heterozygous diploid, systematic mutation set, mutant is among the smallest 5% of heterozygous diploid deletion strains PMID:12089449
- SSF1: null, systematic mutation set, mutant is among the smallest 5% of haploid deletion strains PMID:12089449
- TUF1: null, systematic mutation set, mutant is among the smallest 5% of haploid deletion strains PMID:12089449
- FYV5 (Fyv5p): null, systematic mutation set, mutant is among the smallest 5% of haploid deletion strains PMID:12089449
- YGL218W: null, systematic mutation set, mutant is among the smallest 5% of haploid deletion strains PMID:12089449
- MNN2: null, homozygous diploid, large-scale survey, small cell size; moderate defect PMID:11452010
- RPS6B: null, systematic mutation set, mutant is among the smallest 5% of haploid deletion strains PMID:12089449; null, classical genetics PMID:17174052; null, classical genetics, cell size reduced by 6% relative to wt PMID:25767889
- RPS18A: null, systematic mutation set, mutant is among the smallest 5% of haploid deletion strains PMID:12089449
- MTG1: null, systematic mutation set, mutant is among the smallest 5% of haploid deletion strains PMID:12089449
- MRPL51: null, systematic mutation set, mutant is among the smallest 5% of haploid deletion strains PMID:12089449
- TPS1: null, systematic mutation set, mutant is among the smallest 5% of haploid deletion strains PMID:12089449
- MEX67 (Mex67p): null, heterozygous diploid, systematic mutation set, mutant is among the smallest 5% of heterozygous diploid deletion strains PMID:12089449
- PTK2: null, systematic mutation set, mutant is among the smallest 5% of haploid deletion strains PMID:12089449
- RPL23A: null, systematic mutation set, mutant is among the smallest 5% of haploid deletion strains PMID:12089449
- RPL12A: null, systematic mutation set, mutant is among the smallest 5% of haploid deletion strains PMID:12089449
- BUD26: null, homozygous diploid, large-scale survey, small cell size; weak defect PMID:11452010
- RPL16A: null, systematic mutation set, mutant is among the smallest 5% of haploid deletion strains PMID:12089449
- LOC1: null, systematic mutation set, mutant is among the smallest 5% of haploid deletion strains PMID:12089449
- MRPS8: null, systematic mutation set, mutant is among the smallest 5% of haploid deletion strains PMID:12089449
- MSD1: null, systematic mutation set, mutant is among the smallest 5% of haploid deletion strains PMID:12089449
- UBP15: null, homozygous diploid, systematic mutation set, saturated glucose culture PMID:12477387
- YCP4: null, systematic mutation set, mutant is among the smallest 5% of haploid deletion strains PMID:12089449
- SCH9 (serine/threonine protein kinase SCH9): null, systematic mutation set, mutant is among the smallest 5% of haploid deletion strains PMID:12089449; null, classical genetics, decreased cell size in both glucose and ethanol containing media PMID:21964263
- ERG3: null, classical genetics, reduction in cell size relative to wt PMID:39094860
- RPL37A: null, systematic mutation set, mutant is among the smallest 5% of haploid deletion strains PMID:12089449
- RPS1B: null, systematic mutation set, mutant is among the smallest 5% of haploid deletion strains PMID:12089449
- FKS1: null, homozygous diploid, large-scale survey, small cell size; moderate defect PMID:11452010
- LCB5: null, systematic mutation set, mutant is among the smallest 5% of haploid deletion strains PMID:12089449
- CAB1: null, heterozygous diploid, systematic mutation set, mutant is among the smallest 5% of heterozygous diploid deletion strains PMID:12089449
- RGT1: null, classical genetics PMID:18616605
- RPL13A: null, systematic mutation set, mutant is among the smallest 5% of haploid deletion strains PMID:12089449
- RSM23: null, systematic mutation set, mutant is among the smallest 5% of haploid deletion strains PMID:12089449
- SDC25 (pseudo): null, homozygous diploid, systematic mutation set, saturated glucose culture PMID:12477387
- RSR1: null, homozygous diploid, large-scale survey, small cell size; weak defect PMID:11452010
- CBS1: overexpression, classical genetics PMID:23234503; null, homozygous diploid, systematic mutation set PMID:23234503
- BCK2: overexpression, classical genetics, decreased cell size compared with a vector control PMID:10545447; overexpression, classical genetics PMID:26310445
- BCK1 (mitogen-activated protein kinase kinase kinase BCK1): null, homozygous diploid, systematic mutation set, saturated glucose culture PMID:12477387
- NOP1: null, heterozygous diploid, systematic mutation set, mutant is among the smallest 5% of heterozygous diploid deletion strains PMID:12089449
- HSP82: unspecified, classical genetics, quiescent, decrease in the size of quiescent mutant cells relative to larger and rounder wt PMID:32920053
- NOP2: null, heterozygous diploid, systematic mutation set, mutant is among the smallest 5% of heterozygous diploid deletion strains PMID:12089449
- TMA23: null, systematic mutation set, mutant is among the smallest 5% of haploid deletion strains PMID:12089449
- SUV3: null, systematic mutation set, mutant is among the smallest 5% of haploid deletion strains PMID:12089449
- TIF6 (translation initiation factor 6): null, heterozygous diploid, systematic mutation set, mutant is among the smallest 5% of heterozygous diploid deletion strains PMID:12089449
- RPB5 (DNA-directed RNA polymerase core subunit RPB5): null, heterozygous diploid, systematic mutation set, mutant is among the smallest 5% of heterozygous diploid deletion strains PMID:12089449
- RLP24: null, heterozygous diploid, systematic mutation set, mutant is among the smallest 5% of heterozygous diploid deletion strains PMID:12089449
- AGP2: null, systematic mutation set, mutant is among the smallest 5% of haploid deletion strains PMID:12089449

Child terms with annotated genes: cell size: decreased (ethanol) (1)
